coronary artery disease
Homo sapiens, Harmonizome dataset GWASdb SNP-Disease Associations

An artery disease that is characterized by plaque building up along the inner walls of the arteries of the heart resulting in a narrowing of the arteries and a reduced blood supply to the cardiac muscles. (Human Disease Ontology, DOID_3393)

Link: http://jjwanglab.org/gwasdb/gwasdb2/gwasdb2/go_trait/DOID:3393
Set type: disease
Association: gene-disease associations by manual GWAS curation
Measurement: genetic association by data aggregation from genome-wide association and other genetic association studies

Genes (1640):
LDLR, CELSR2, GCKR, TMEM258, APOB, VKORC1, APOC1, LPA, FADS1, FADS2, MYRF, FEN1, LIPA, MTHFR, PON1, TBL2, CETP, ZPR1, DOCK7, F5, CYP2C9, HMGCR, SUGP1, ABCG8, KNG1,
ABCA1, FADS3, ARHGEF3, PSKH1, LDAH, PCSK9, APOE, CDKN2B-AS1, ELOVL2, CFH, KCNQ1, LOC157273, GALNT2, HPR, ICAM1, PPM1E, HRG, HECTD4, SYCP2L, ALDH2, TCF7L2, HNF4A, MYH7B, STX4, SYNE2,
RAB3IL1, LIPC, RCL1, DSCAML1, LOC100507389, F2, LPL, ICAM5, RNF43, CPS1, SH2B3, PHACTR1, HYDIN, CERS4, PSMD13, JMJD1C, SERPINE1, CBS, NT5C2, HFE, CSK, PLA2G7, RAD50, SLC22A1, NTAN1,
HLA-DRA, TOMM40, HNF1A, ST3GAL4, NOX4, CHRNA3, CDKAL1, GGT1, TTC39B, CMIP, ATP10D, TOP1, PLPP3, PEAR1, SLC25A27, CCND3, AFF1, STX1B, ALG14, ZNF668, ATXN2, TAOK1, PABPC4, TDRD6, UBE2L3,
NAA25, PRSS8, KAT8, ZNF646, BCKDK, ZC3HC1, TMEM229B, CARMIL1, BUD13, FTO, USP24, CYP39A1, STARD3, ZFPM2, TRPS1, DOCK6, CERT1, UBE2Q2P1, FUT2, DNAH11, TPTE2, GLT1D1, S1PR2, F7, SETD1A,
GPAM, NPC1L1, NUTF2, IGF2BP2, SLC39A8, BRAP, NECTIN2, ABCG2, ZNF101, MRPL4, TSBP1, BAZ1B, NYNRIN, PKD2L1, MMAB, F11, TRIM37, MACO1, SLFN14, TMCC2, MYL2, AGXT2, DDAH1, JAZF1, ZNF385B,
SCARB1, CDKN2A, EHD3, RAB3GAP1, ADTRP, FPR3, GMIP, PLEC, MTARC1, ADAMTS7, NCAN, MRAS, MAML2, TCF21, ABCA8, AKR1C4, DNM3, BAK1, DOK7, CORIN, SMG8, ANKRD31, CSNK1G3, ABCB11, FAM13A,
ITPR3, PBX4, LINC00240, MPO, GPSM3, SIK3, DAGLB, ABCC4, PTPN11, SNX13, RBM5, SPTY2D1, APOH, JCAD, ZNF204P, NFATC3, SLC17A4, PGS1, STK32B, BRCA2, ABCG5, FRMD5, ATP2B1, CAPN3, PINX1,
GP1BA, SLC22A12, ACAD10, KCNJ11, CABLES1, ZNF512, PCIF1, FUS, PYDC1, ITGAL, FANCA, CBL, STAB1, ANKDD1B, KCTD10, MLXIPL, HLA-DOA, THADA, HHIPL1, ITPK1, CYP17A1, IRF1, CFAP251, ICAM3, CTCF,
LY6G6F, MADD, PSMA4, RAD51B, BMAL1, BRD3, MARCHF8, BAZ2A, BAZ2B, EXOC3L4, FRK, MTR, PLA2G3, CALHM2, SRRM4, TPM4, GRIA1, ZNF664, ZNF664-FAM101A, CHLSN, CYP4F2, ZSCAN31, BTN3A3, HS3ST2, GLIS3, C2,
INSR, APOC1P1, TFR2, SKIC2, SVEP1, KIF12, HERPUD1, PRMT7, ARL15, VLDLR, ESR1, APOA5, TRDMT1, AGPAT1, KCTD1, CUBN, CRP, HCG18, HLA-B, SMG6, ZNF165, CABCOCO1, WDR12, LPAL2, MIA3,
SLC22A3, TYW1B, MEF2C, TM4SF5, SMARCA4, UGT1A10, TMPRSS6, CNNM2, SCAND3, ITGAM, DNAJC13, PHC1, FAM117B, PRDX1, SLCO1B1, RAF1, PLEKHA7, DNAJC21, SLC12A9, LOC554223, TRIP6, VMP1, DAGLA, ULK4, TTC41P,
ANGPTL8, PEPD, POLR3B, PIGQ, NVL, EFCAB13, SETD2, PDIA5, COL4A2, AHCYL2, ANXA9, BEST1, TRAFD1, LDLRAD4, ZC3H3, OR4X1, TRIM58, ASAP3, EHBP1, FGF21, C1orf220, HCG9, SBNO1, PNLIPRP2, MME,
ZNF600, SLC17A3, ANKS1A, NOTCH4, PLCD3, ADAMTS9-AS2, LINC00347, CMTM6, ABHD3, GSK3B, MFN2, SNX17, CACNB2, WFS1, PPARA, MTMR3, PHLDB1, SPATA31H1, DNAJC6, NUP93, ABL1, LRPAP1, SLC2A9, PTPRJ, ITGA9,
CLMN, FBN3, KCNN2, PDXDC1, MET, ANGPTL4, GTPBP10, ILKAP, EVI5, METTL25B, UBE2Z, CNTNAP4, TNFRSF13B, PLA2G15, BTN2A1, CBLC, OR9G1, NPRL3, SYT9, PLA2G6, PCNX3, DPEP3, MTHFD1L, BCAP29, XKR6,
ARVCF, GPN1, PROCR, NOTCH2, DLG2, PXK, SIRPB2, NR1H3, ACYP2, IFT172, COL11A2, DDX54, LOC100507053, COPZ1, TNNT2, TOM1, ATG7, CDKN2B, IPCEF1, THPO, AP1G2, SRRT, SYT17, ACKR1, LHFPL3,
DPEP2, PSMB4, BTN2A2, JPH3, SLC35F5, LDHAL6A, MECOM, CD36, SLC30A8, PPARG, PCGF5, KLHL29, DOCK4, DEGS2, CUL9, ANKS1B, SCN2A, TRIO, ZNF583, VOPP1, G6PD, ALOX5, LUC7L, CCT2, EPB41L2,
MDGA2, CR1L, SMAD3, AGPAT3, LOC339975, HJV, ASB18, GFOD2, RUNX1, AR, NEURL1, NCOR2, PTPRD, CASC15, POU2F3, GTF3C2, COL14A1, LCT, ATF1, PPARGC1B, PAMR1, ATP5MF, ZSCAN25, BUD31, SORCS3,
KIAA0319, MARCHF10, MYO3B, PLCE1, CHRNB4, ARL5B, CEP162, DIAPH3, GPC6, ASTN2, RNF150, TNXB, DNAJC5B, DOCK9, FILIP1L, GABBR2, STIM2, LOC650157, NLRC5, FLT1, RNF130, CUX2, JAKMIP1, BCAS3, PARP4,
IL6R, MUCL3, IFI16, SPARC, RBMS3, FNDC1, AGAP1, RPH3A, TMEM163, GALNT7, MRAP2, CHRDL1, CACNA1C, DNM2, TSHZ2, LOC100131289, BTBD1, PCSK5, GCOM1, PECAM1, TANC1, IRAG1, AP3B2, NTM, NTSR1,
TMEM266, NIBAN2, TRIM31, ATP13A5, SNAPC4, ERG, WDR81, LARGE2, FAM107B, TEK, RAVER1, TCF25, PPT2, MCTP2, PAPSS1, GSR, ADCY2, PRKAB1, MEAF6, SPMIP4, NEGR1, PPP1R10, SLC1A2, CST2, CXCL12,
PKD1L2, LTBP2, NBEAL1, UBXN4, GRIK2, MUC22, SETBP1, SCUBE1, ABCB9, PDE10A, ATP6V1C2, PRDM16, FMN2, CLSTN2, BTD, CDH4, SOX5, TTC7A, ADGRB3, AKAP13, LRRC4C, BCL7B, FRRS1L, HRH4, BCAT1,
LOC643542, VPS35L, ZNF655, PTCD1, BRIX1, GXYLT2, CRPPA, MALRD1, SORBS2, DLC1, ATP9A, ST8SIA3, IRAG2, TTC12, GNG4, CSMD1, TMEM233, LOC145837, ZNF717, ZNF236, LAMP3, ARL3, PDGFC, SEZ6L, SELENON,
SHANK2, RAP1GAP2, PDGFD, MYO1H, LITAF, BLOC1S5-TXNDC5, NUP50, RNF213, PITPNM2, SIN3A, PRKCA, OLFM4, AGER, LRP2, ACSL3, H2BC5, TYR, KIF26B, LRRC28, HECW2, IVD, SCD5, ZNF264, CASK, RNF5,
MAGI1, SERPINI1, MSRA, TMEFF2, ARMH3, GALNT13, KCNK13, NUGGC, LAMC2, RSPH6A, TNIK, HAL, PNPLA1, TNRC6B, TLE2, CYP1B1-AS1, ZFYVE28, UHRF1, LIMCH1, CASD1, CDH13, NRG1, DNM1, AFF3, DDX4,
LZTR1, FHOD3, CACNA2D4, MYO16, ASH2L, TXN, ZFHX3, C10orf90, SGCZ, SLC30A4, ENPP3, MYH15, C6, KDM4C, CASZ1, OPRM1, SPATA7, TAF4, ALDH5A1, RBM47, TSPAN9, CNGB3, FLJ46010, ATG4C, MAP7,
FBN2, NNT, SLC12A8, SLC28A3, DIDO1, COBLL1, LRP6, CDHR3, CTNNA3, FNDC4, NUMB, PCGF3, DTNB, CHL1, CNTNAP5, OAS3, WDR33, ASIC2, LPAR3, CHSY3, RYR3, BHMT, HLA-DQB2, SPTLC1, RELA,
ZHX2, SPTBN4, RAD1, PRIM2, CAMTA1, SH3RF1, LRRC55, FSTL4, BEND3, DTWD2, TMEM131L, BCL2, CD82, HIGD1C, FN1, PLD5, SEMA6D, UTP20, FURIN, LOC285627, EPHA6, FUT9, PRR11, ZFP14, CDC37,
ARFGEF3, ANOS1, MCF2L, AKAP6, SUCLG1, CCDC63, FGGY, SHLD1, ALDH1L1, PDE1C, LOC100130301, LRRC3B, CAPS2, EDC4, MSI2, GLIS1, CDH9, FIG4, SLC1A1, KCNQ3, BLTP2, FAH, PPARD, SLC4A1AP, FAR2,
RASGRP4, CTNNA2, PROCA1, SBF1, DLGAP1, IGSF5, DPYD, ATXN3, PLEKHO2, TFPI, SF3A1, F13A1, FAM135B, KLHL3, BAG6, THSD4, RSPO3, FGD5, PKHD1, CLCN3, ZNF257, EPB41L4B, EYS, CENPQ, EMID1,
LOC338667, SPG7, ENTREP2, F2R, NLRP3, EYA4, LINGO2, PEBP4, STAB2, PTPRT, ZNF783, ASAP2, PTGER3, TSPAN13, GRM4, COL27A1, ABCB5, IQCK, HOTTIP, TTC9, ADRA1A, CNTN4, BCAS4, ST3GAL1, NAV2,
TSG1, RBFOX3, TMEM132D, GABRA1, UBE4B, SCGN, TGIF1, MACROD2, ANTXR1, DNAJC10, DDX56, ATXN1, HMCN1, PSMD14, FRMD4A, ARSB, PRKG1, CNTN1, CFAP45, ABLIM2, DCC, LVRN, ANO3, CCDC6, GRIK4,
GRM3, BABAM2, EIF2B4, PPM1G, NPAS3, NUP210, CPLX2, CYP2U1, LGI2, SNX18, QSOX1, PREP, BAALC, ZNF513, DCPS, KIF16B, NRBP1, LTBP1, PLCB4, FBXL17, LHFPL6, EPHB1, SLIT3, TTC27, TRAPPC8,
GRIA4, FRMPD1, FBXL7, SLCO3A1, MKLN1, PSORS1C1, TPRG1, PARVG, IBTK, OR5V1, LOC400499, SLIT2, PLA2G2C, VGLL4, REST, GPRC5B, MYOF, FUT7, CEP128, CDC20, MPL, NGEF, STK10, RPA3, IGF1,
HCG27, TRPM3, PDE4A, FOXP2, CDK17, MEF2A, CCDC102B, RGS7, RASSF3, PARD3B, HADHA, PLXDC2, PHLDB2, COL13A1, PCSK7, PRKN, MEGF11, MICB, CHDH, SCN3B, GCK, ARID5B, TMPRSS4, FAM114A1, PDE3A,
TMOD1, GRM1, CPO, TRMT9B, FANK1, ZBBX, MCF2L2, CCP110, SPSB1, SMOC2, ACTN1, PLXND1, RSAD2, GPR158, TMEM120B, ALK, TFF1, ASS1, CARINH, LAMB1, KAT2B, ZBTB16, LINC01600, DDX20, EMC8,
TTC23L, KAZN, SELENOI, RBBP4, IP6K3, SLC26A9, SH3BP4, ELOVL5, ACOXL, NRXN3, ZNF626, UQCC2, CENPC, LSAMP, DCHS1, ZC3H11D, MTBP, FKBP7, TPCN2, IL16, SACK1B, LPAR6, MICA, IGF1R, EGFEM1P,
BACH2, ASB2, GCSAML, LPP, L3MBTL4, SORCS1, RIMS1, INVS, GABRG3, OSBPL10, DIP2C, ZMAT4, LGR5, ZNF423, SETD5, RPS6KA2, GUCY2D, ERBB4, SLC6A5, COL23A1, SORBS1, IL1RAP, TEKT5, LRRC49, TRDN,
GPR180, PTN, STOML3, IRF5, CCDC141, CAD, FBLN5, MIA2, SLFN13, TMEM106B, FHIT, SIK2, MARCO, SORCS2, ADAM23, HOMER1, AIRE, RALYL, MYOM1, C6orf47, TENM2, PLSCR4, CTR9, SLC9A9, KCNQ5,
LOC284395, ROCK2, ZNF334, FOXN3, RAX, EMSY, LHPP, CFL1P1, DTNA, KCTD16, IL4R, PSMD3, LOC100506127, AVEN, PTPRG, LEPR, CERS3, WDFY4, NINL, ANK1, GDNF, HNF4G, LINC00320, DUOX1, GATAD2A,
AP3S2, MIR100HG, ST3GAL3, N4BP2, OR51E1, CADPS, BBX, CNTNAP2, TFPT, ARHGAP24, C4orf33, DELEC1, MTMR2, ABO, SLC22A23, ACVRL1, LOC100507424, LUZP2, AUNIP, NRDE2, POU1F1, CERS6, ATP8B1, VIT, PART1,
SP140L, JPH2, ANO7, CLEC16A, MMUT, LAMA1, HS3ST4, ZMIZ1, SLC38A4, NYAP2, CNTN3, KHDC1L, KDM4B, RASGRF2, ST6GALNAC3, CACNA2D3, CALD1, PALM2AKAP2, SHROOM3, TRIM9, ZNF57, CLNK, LOC100506289, LARGE1, C1S,
BARD1, NETO1, SPMAP2L, MCCC2, TRIM27, IQCN, FOXP1, IL33R, GCDH, TFEB, LRRC4B, FAM163A, PROC, REPS1, POMC, HLA-F-AS1, DEF6, PPP2R2C, ILF3, PACRG, NAALADL2, ST8SIA1, LY86, MYRIP, FCRL5,
LMBR1, AURKC, FGF14, NKAIN2, MTSS1, TEAD3, FAM187B, ARHGEF4, CDHR1, EBF2, LRFN5, GALNTL6, DLGAP2, DMXL2, TNNT3, LRRN2, C9orf72, DMGDH, GRID2, KIAA0825, CMBL, DAXX, PLEKHG1, NFIB, PCSK2,
ATP2B2, PLXDC1, ARHGAP20, CLASP1, CCBE1, NLRP11, TAPBP, CDSN, VSIG8, CCDC190, SV2C, SPATA17, MATN2, SEMA7A, AMPD3, DGKI, PARVA, CLVS2, ACOT11, CD59, MTFR1L, RPS18, KIZ, GAB1, ID4,
TEX10, LRRC74A, TAP1, KCNIP4, DDX6, NALF1, ACO1, FYN, SMR3A, SOSTDC1, USP6NL, IGFBP4, CELF2, CPQ, SOBP, AGBL1, RTN4, HS6ST3, TPTE2P6, INKA2, ACR, RMDN2, LRRC20, CDON, CACNA1I,
LINC03122, DNAH2, TTC28, PDGFRA, OXTR, PCDH9, PNPT1, KPNA5, ADGRG5, OPCML, ECT2L, TOR1A, DNER, ASH1L, EIF2AK1, CNNM1, ITPR2, CLDN16, FRMD6, BLNK, SMYD4, PTPRN2, PAX5, THAP10, PIGN,
PNKD, SAV1, CAPN9, PABPC1L, KIAA1958, TRPV4, LINC00578, C1orf21, PLCG2, HHAT, HMGXB4, TRIM61, CCDC47, PPP1R18, KCNMA1, NRXN2, POLR2A, MSH5, LOXL2, BCAS1, SEMA5A, ATP8B4, SLCO4A1, TBXAS1, PLB1,
PTPRE, TMEM121B, RAB3C, PRICKLE2, CNRIP1, SPNS2, NELL1, MLIP, SRGAP3, TULP1, ABCC9, COL24A1, POU6F2, CD109, MAPK9, LRRC43, SAMM50, ORC4, SRGAP1, STAU2, SP140, IL20RA, LMO1, RALGPS1, P2RY12,
CLCNKA, CCDC60, TMEM169, PID1, IGFBP7, SGCG, HPGDS, TP63, PFKP, BCL2L11, STK35, ABI3BP, PSMD11, ADAMTSL1, CADM1, CA12, GAD1, COL5A3, EXOC6, ADGRV1, PCCA, GPAT4, TRAPPC6B, SUGCT, ZNF217,
CCT5, ASRGL1, SERINC5, GRM7, XRCC5, LDAF1, RORA, DOK6, GPC5, ADAM28, PRELID3B, DIRAS2, EI24, ATAD2, ANK3, SGMS2, SLC6A1, PAK5, NXN, DENND1B, IKZF2, BRINP2, ADARB2, SYBU, UST,
PDE8A, ALDH7A1, C5orf34, MFHAS1, FLOT1, KIRREL1, RBFOX1, GRAP2, DENND1A, VWC2L, ARHGAP42, FSTL1, PHF21B, FSTL5, MRTFA, MED27, DDX55, PPP1R13B, GRIP1, C3, ENPEP, HDAC9, EBF1, TUBD1, SERPINC1,
STC1, ERCC3, SMARCAD1, STAT3, SPTBN5, CARMN, PARVB, TMPRSS15, LOC100505938, CCSER1, TM4SF4, ADAMTS16, PRPF31, CHODL, ZDHHC19, LOC100507462, ATE1, DHX32, CHKA, OAS2, PHGDH, FOXK1, STK33, IGF2, ETFA,
PTPRM, ZRANB3, COL19A1, GINS1, TASP1, SLC16A10, LOC100507195, PML, GCNT2, ALDH1B1, CACNA2D1, SHC4, ZHX1, PIEZO1, LINC00470, NCBP3, CDKL1, MAK, TIMELESS, ART1, LINC00507, HAO1, MAGI2, IFI27L1, CDKN1A,
ST8SIA4, ST8SIA6, ERP44, CFAP77, ALPL, EDEM2, R3HDM1, KCNN3, MYO6, BAIAP2, OSBPL6, ZBP1, CCDC68, CREB3L2, UBE3C, KIRREL3, LOC100131347, ABCA4, LRMDA, LYRM4, EPDR1, TNFAIP6, ADAM29, HPCAL1, LINC00343,
ARHGAP25, AP1M2, MYO7A, TMC1, GRIN2A, PCNX2, CADPS2, FBXO40, PAPPA2, TOR1B, CTNNAL1, KRT13, THAP2, KSR2, DCUN1D2, ATF6B, CTNND2, SOX6, METTL15, GBP2, SFMBT1, DPYSL2, DYNLT5, GADL1, KLHDC7A,
TSG101, GBE1, TMC5, TGFBR3, TMEM245, PCDH15, KCNG3, MED24, LRIG1, LRCH1, CARD10, HTT, AFAP1L1, PLXNC1, LARP6, FAM3B, FGD6, SEPTIN9, BNC1, KLK11, HACD4, UBTD2, WDR49, SH2D4A, GNAO1,
CSMD3, TRIB1, DOCK1, KIAA1217, WWOX, CPNE4, CMAHP, CAMK1D, ELP1, ZBTB37, ASPA, HDAC4, KDM1B, SMYD3, SGCD, MTHFS, MIOS, ADGRL2, PCGEM1, PHRF1, CD48, FARP2, BCAN, CDH11, CORO7,
RPA1, HEG1, GRK5, FNDC3B, TMC3, LOC100288974, HIVEP1, ADCY9, GARRE1, TCTN3, AKNA, KIF1B, IMPA2, GGA3, TEX36, HSDL2, IGSF21, TMEM8B, DCAF5, IFITM10, KLF6, EPHA3, EGFR, GALNT15, ZNF580,
GPR139, CWC27, LAMP1, KLF12, ALDH9A1, IPO8, PIK3R6, CREB5, COL1A2, MEOX2, FGFR1, AUTS2, ENG, KLHDC10, FGFR2, EIPR1, LOC285768, POU4F3, INTS9, MYH14, IL1RAPL2, GARNL3, EPB41L4A, AGMO, GYPA,
LOC100129636, CASP9, EED, IL33, MAP3K4, HCG26, GPLD1, ROR2, CMC1, ATL1, XRN2, RBM20, HAND2-AS1, LINC00558, TRIM40, PDIA3, DPP4, STAT5B, BID, KLHL8, TP53BP1, HLA-DQA2, SORL1, ACSS1, ADARB1,
GSDMA, STX8, ROBO2, TUSC3, ABRACL, BRINP3, DHRS12, FMNL2, SDC2, AKR1C8, GPHN, ERN1, PGBD1, GNAL, NOS3, NQO1, NRG3, ABCC1, ZEB2, EPS15L1, FAXC, PIP4K2A, GUCY1A2, IQCJ, EDNRA,
LCP1, PDE6C, LRRK2, PSMB9, CPNE5, OCA2, EHMT1, CHRNA5, DOCK8, AP2B1, WDFY2, ZNF311, TM6SF1, SPHKAP, LAMA3, PRKCE, NCR3LG1, MAGI3, PCYT1A, PRDM15, RFX2, NRG4, ANKRD42, MMP20, TGFB3,
SEMA3A, MARCHF1, LOC100131691, INS-IGF2, SLC8A3, MYO1D, PVT1, SACK1F, WARS2, SUSD6, HTRA1, TMEM71, LOC643339, SMPD1, LOC441035, ADAMTS3, PDE4D, B3GAT1-DT, CATSPER2, WDR76, TGM7, GLI3, TET3, PLAUR, NUP35,
WDR7, LYAR, RNF10, RAD54L, PPP2R5C, MBP, DHX16, METTL16, P2RY6, GRTP1, MPPED2, CA10, SHROOM2, SUSD5, RHBDD2, NRM, PKHD1L1, LAMA2, COMMD1, RBMS1, RAP1GAP, MPZ, LCMT2, GATC, HDGFL3,
MPP1, DFFB, ACBD3, HLA-DMB, AQP10, PKNOX2, STIM1, WRN, ERC2, PSMB8, SOAT1, BFSP1, UCP1, HCN4
